Organism: Homo sapiens
Source: Harmonizome dataset TISSUES Curated Tissue Protein Expression Evidence Scores
Set type: tissue
Association: protein-tissue associations by integrating evidence from manual literature curation
Measurement: association by literature curation

Genes (32):
- SHC1 (SHC adaptor protein 1)
- SLC23A2 (solute carrier family 23 member 2)
- SLC35A5 (solute carrier family 35 member A5)
- SIGMAR1 (sigma receptor chaperone 1)
- CLPTM1 (CLPTM1 regulator of GABA type A receptor forward trafficking)
- FERMT2 (FERM domain containing kindlin 2)
- FBXO31 (F-box protein 31)
- SFT2D1 (SFT2 domain containing 1)
- RADX (RPA1 related single stranded DNA binding protein, X-linked)
- FOCAD (focadhesin)
- PDGFB (platelet derived growth factor subunit B)
- CYP11A1 (cytochrome P450 family 11 subfamily A member 1)
- SLC35E2B (solute carrier family 35 member E2B)
- FAM110A (family with sequence similarity 110 member A)
- DEAF1 (DEAF1 transcription factor)
- MAU2 (MAU2 sister chromatid cohesion factor)
- SLC35E2A (solute carrier family 35 member E2A (pseudogene))
- MICALL1 (MICAL like 1)
- HAUS4 (HAUS augmin like complex subunit 4)
- BYSL (bystin like)
- HTATSF1 (HIV-1 Tat specific factor 1)
- FBH1 (F-box DNA helicase 1)
- CTU2 (cytosolic thiouridylase subunit 2)
- XPO6 (exportin 6)
- ALPG (alkaline phosphatase, germ cell)
- MCM8 (minichromosome maintenance 8 homologous recombination repair factor)
- HIF1A (hypoxia inducible factor 1 subunit alpha)
- ZDHHC24 (zDHHC palmitoyltransferase 24)
- RTCB (RNA 2',3'-cyclic phosphate and 5'-OH ligase)
- CNOT1 (CCR4-NOT transcription complex subunit 1)
- HAUS1 (HAUS augmin like complex subunit 1)
- SLC1A5 (solute carrier family 1 member 5)

Set: chorion
The outer membrane of the two membranes enclosing the embryo in reptiles, birds, and mammals. In placental mammals it contributes to the development of the placenta. (BRENDA Tissue and Enzyme Source Ontology, BTO_0000252)
